endoplasmic reticulum membrane fusion (GO:0016320)
Drosophila melanogaster, FlyEnrichr library GO Biological Process GeneRIF Predicted zscore

Set type: genes predicted for the term from their co-expression with genes already linked to it

Genes (39):
Arp3 ATP6AP2 bab1 CaBP1 cathD Catsup Cdk7 CtsL1 Cyt-b5 DCTN2-p50 Dp1 eca egr Exo84 Gale gammaCOP GM130 Gpat4 Grasp65 Gtpx LKRSDH MAPk-Ak2 meigo Mlc-c p115
parvin PPP1R15 Ppt1 Psn ref(2)P sau sqh SREBP stac Syb TM9SF2 Vps35 wol Xbp1
